estramustine
Homo sapiens, DSigDB

Evidence: ChEMBL activity

Targets (3):
- BLM (BLM RecQ like helicase): Potency 30396.7 nM; Potency 14125.4 nM
- KAT2A (lysine acetyltransferase 2A): Potency 12589.3 nM
- TDP1 (tyrosyl-DNA phosphodiesterase 1): Potency 7250.3 nM
